Organism: Homo sapiens
Source: GenCC gene-disease validity submissions

Genes (1):
- SCN4A (sodium voltage-gated channel alpha subunit 4): definitive (autosomal recessive, ClinGen) PMID:1315496 PMID:18317596; definitive (autosomal recessive, Illumina); strong (autosomal recessive, PanelApp Australia) PMID:34671263

Disease: SCN4A-related myopathy, autosomal recessive
Identifier: MONDO:0100121
